# L-serine-phosphatidylcholine phosphatidyltransferase activity

Organism: Arabidopsis thaliana
Source: Gene Ontology annotations
Aspect: molecular function
Evidence codes: IEA electronic annotation

Catalysis of the reaction: a 1,2-diacyl-sn-glycero-3-phosphocholine + L-serine = 1,2-diacyl-sn-glycero-3-phospho-L-serine + choline.

Genes annotated directly (1):
- PSS1 (phosphatidyl serine synthase family protein): enables, IEA

Identifier: GO:0106258
Parent terms: is a phosphotransferase activity, for other substituted phosphate groups
